# ZNF630 (zinc finger protein 630)

Organism: Homo sapiens
Source: ChEA3 tissue library, all tissues
Content: genes co-expressed with the factor in samples of this tissue

Co-expressed genes (300):
TVP23C, LIN7B, IGHVII-20-3, B4GALT4, RPL23AP59, EBAG9P1, SERPINB4, FAM149B1, TRAV30, GRK7, AC156455.2, RP11-462D18.2, SLC25A42, DHFR2, ZNF154, L3MBTL3, NCMAP, CATIP, PROCA1, AC126544.4, ZSCAN30, SIGLEC7, ATP5ME, E2F3P2, CNPY2,
PDE6A, RP11-307A17.2, TTC38, OLA1P3, LINC02210, TCF23, POU5F2, GLB1L3, RP11-266L9.1, ZNF843, RP11-586D19.1, AP006285.1, AP006285.2, AC009237.11, CXCL6, YWHAQP5, HCAR1, AC016712.1, MMP28, C15orf61, RABL3, EFCAB3, C2orf81, RP11-15G8.1, BOLL,
TRIM45, CATSPERG, GRK4, NRIP2, TMEM78, DMC1, USHBP1, NUGGC, SOBP, SNX15, CA6, ZCWPW2, RP1-76C18.1, PDCD6IPP2, RP11-304F15.5, ANKRD10, PIK3C3, FOXL2NB, METTL6, CRP, SERF1A, EFCAB12, PLA2G4C, MTRES1, CH17-472G23.2,
RFTN1P1, CFAP74, SANBR, ZNF969P, OPRD1, SERPINB7, CLSTN1, TAMM41, ZNF829, BCL2L15, RSKR, AMN1, ARHGEF38, RP11-551L14.4, RP5-1000K24.2, MTND4P30, CTD-2195M15.1, ZNF91, CEP76, PCDHB1, C12orf76, FAM131C, C2orf92, BTC, TM6SF2,
ZNF713, CRYBB2P1, NPPC, RPL31P61, RETREG1, TMEM213, CFAP92, SPATA6L, HTN1, RP4-635E18.9, DPY30, RPL23AP38, SEC14L6, ANKRD13C-DT, TRIM73, DFFB, RPL21P44, ICA1L, TSLIG3C, RP11-646I6.3, NR5A2, CTD-2554C21.2, IL27RA, COA5, BSND,
C1orf167, HINFP, PCDHA9, PNPLA3, ZNF527, RAD52, CTC-281F24.3, CRX, ANKRD26, CEACAM22P, H2BC16P, CCNB3P1, ZNF793, RP11-2I17.1, UNGP1, OTUD6A, RP11-515E23.1, PKD1L2, KIAA2012, SPMIP8, RP11-58E21.1, WEE1, RP11-578F21.1, IL36G, SLC19A4P,
RP11-286N22.8, PEAK3, RP1-102E24.1, TRMT10B, PCDHGA8, ZC3H12B, ZNF674, SLX4IP, ZNF99, AP002962.1, ZYG11A, CFAP69, SLIRP-OT1, ZNF619, MARVELD2, LINC02898, ZNF197, RP11-33B1.1, ZNF280D, WSB1, ZNF19, ZNF470, CABP4, TRAPPC2, ABHD18,
ARL17B, SRP14, SAR1B, BMS1P16, TRA2A, RHBG, RP11-74M13.4, SNUPN, CTD-2521M24.4, RO60, RP11-242D8.2, ZNF791, ADGRD2, ZNF568, ENAM, EXD1, EIF1B, MCF2L2, AC027612.6, INMT, PTBP2, CIBAR1P2, CTB-159G17.3, TCEANC, SFXN2,
ZBTB8B, AARD, CATSPER2, KCNV1, RP11-183G22.1, ZNF385C, ZNF286B, P2RX4, RP11-428G5.7, ZNF891, ALG11, CCDC122, ZNF382, RP11-570L14.1, AC005176.2, OR7D2, VN1R1, RP11-460N11.2, CCDC171, SLC30A7, TMEM68, SPDYE11, ZNF585A, MOGAT3, FAM221A,
CCDC30, ZNF471, INO80C, TMEM170A, ZNF347, BEAN1, ELOCP33, KIR3DX1, ZNF426, IPO5P1, ACKR2, IZUMO1, DZANK1, DCUN1D1, FAM76A, FFAR4, AC110926.4, CCDC38, RP11-65B7.2, RP1-217P22.2, RP11-455G16.1, ANAPC16, SKP1, TMED4, HSPE1P10,
GRAMD4P3, ZNF577, GLIPR1L2, MRLN, MYCBPAP, P2RX5-TAX1BP3, CRPPA, MTIF3, POLN, TM2D1, VEZT, AC073333.1, COA3, DLEU1, CMB9-22P13.1, ANKRD20A3P, RGPD5, EFCAB6, SLFN12L, ADNP, FAM153CP, PTEN, PDIK1L, IAH1, CNOT9,
GDF5-AS1, RPL5P3, RP11-347C12.3, SLC30A2, TCTN2, MORN3, CA5A, RP11-382A20.1, RPL5P5, EIF4E, IZUMO2, AC008072.1, ZNF554, AP4S1, GTF2IP7, CLLU1, FBXO48, RP11-386I23.1, PTGES3L, ASPA, LRRC37A9P, TBL1XR1, CFAP221, SLC46A1, SLC1A6
